# negative regulation of protein neddylation

Organism: Mus musculus
Source: Gene Ontology annotations
Aspect: biological process
Evidence codes: IEA electronic annotation; ISO sequence orthology; ISS sequence or structural similarity

Any process that stops, prevents or reduces the frequency, rate or extent of protein neddylation.

Genes annotated directly (1):
- Dcun1d3 (defective in cullin neddylation 1 domain containing 3): involved in, ISS; IEA; ISO

Genes annotated directly: involved in, ISO (4):
Rpl5, Cdkn2a, Cops9, Rpl11

Identifier: GO:2000435
Synonyms: negative regulation of RUB1-protein conjugation
Parent terms: is a negative regulation of protein modification by small protein conjugation or removal; is a regulation of protein neddylation
Regulates: negatively regulates protein neddylation
